Organism: Drosophila melanogaster
Source: Alliance of Genome Resources curated wild-type expression

Genes expressed here (1):
- Kr (Kruppel): (embryonic stage 16, immunohistochemistry) PMID:27740908

Structure: Tv1 neuroblast
Neuroblast 1 of the ventral tritocerebrum. It displays serial homology to NB3-1 (Urbach et al., 2016). It delaminates in embryonic stage 11 (Urbach et al., 2016).
Identifier: FBbt:00006046
Parent terms: is a ventral tritocerebral neuroblast
